Gene group: Cytosolic isoleucine-tat transfer rnas (TRNA-C-ILE-TAT)
Species: Drosophila melanogaster
Database: FlyBase gene groups
Identifier: FBgg0000432
Parent terms: subgroup of Cytosolic isoleucine transfer rnas (TRNA-C-ILE)

Members (2):
- tRNA:Ile-TAT-1-1 (transfer RNA:Isoleucine-TAT 1-1)
- tRNA:Ile-TAT-1-2 (transfer RNA:Isoleucine-TAT 1-2)
